Preductal coarctation of the aorta
Homo sapiens, Human Phenotype Ontology gene annotations

Narrowing or constriction of the aorta localized proximal to the ductus arteriosus, i.e., to the preductal region of aortic arch.

Identifier: HP:0005151
Synonyms: Proximal aortic coarctation
Parent terms: is a Coarctation of the descending aortic arch

Genes with this phenotype in their diseases (3):
- GLI3 (GLI family zinc finger 3): Pallister-Hall syndrome (OMIM:146510)
- PTH1R (parathyroid hormone 1 receptor): chondrodysplasia Blomstrand type (OMIM:215045, 2/2)
- CIROZ (ciliated left-right organizer protein containing ZP-N domains): visceral heterotaxy 14 (OMIM:621080, 1/17)
